microRNA set: 5-phosphoribose 1-diphosphate biosynthetic process (GO:0006015)
Species: Mus musculus
Database: miEAA, GO Annotations indirect mature

microRNAs (7):
- mmu-miR-466i-3p
- mmu-miR-329-3p
- mmu-miR-704
- mmu-miR-362-3p
- mmu-miR-9-5p
- mmu-miR-674-5p
- mmu-miR-3473d
